Organism: Homo sapiens
Source: ChEA3 tissue library, pancreas
Content: genes co-expressed with the factor in samples of this tissue

Co-expressed genes (300):
ZNF879, ZBED8L, ZNF45, ZNF184, ZNF227, ZNF613, ZNF304, GTF2E1, ZNF235, GIN1, ZNF180, TRIM23, ZNF14, ZNF845, CRNKL1, OBI1, MBLAC2, ZKSCAN4, POLR1F, KBTBD8, DCUN1D1, ZNF510, ZNF155, ZSCAN32, POT1,
ZNF449, ORC3, PARG, ZNF559-ZNF177, GTF2A1, UBA3, FASTKD3, OXNAD1, SPAST, MRPS31P4, TTC1, DDX20, NUP54, MRPL35, RP11-453E17.3, INTS2, PPIL4, ARMC8, RP11-27I1.4, MAP3K7, NUP35, ABRAXAS2, TMLHE, BLOC1S5, ZNF484,
GABPA, ZNF30, ABCA11P, ZUP1, ZNF416, TRIM37, ZNF443, NAA35, MAK16, RARS1, METTL4, ZNF79, RBM45, SOCS4, FAM76B, KATNA1, ABHD10, WDCP, PPWD1, RAPGEF6, PRMT9, BBS10, RECQL, RNGTT, RBM18,
DCUN1D4, NOL11, ZNF709, ZNF81, SAR1A, FOXN2, ZBED8, ZSCAN26, POC5, COPS3, ZBTB6, ZNF256, CCDC121, CPSF3, ZSCAN12, FAM169A, C2orf42, THAP9, ZNF625-ZNF20, HACL1, MTIF2, AMZ2, ZNF852, STX6, TRAPPC6B,
ZFP62, OSGEPL1, DCAF17, RP11-717K11.2, SNX2, HSPA14, MINDY3, ZNF143, ZNF420, TRMT61B, ZNF627, QRSL1, LIN7C, FGFR1OP2, ARL14EP, TRIT1, PIK3CA, ZNF569, BBS7, FASTKD2, PDHX, HELQ, DNAJA2, NSUN3, THAP12,
AP000275.65, TMEM170B, TRAPPC13, CDKL3, AP4E1, RPS6KC1, ZNF75D, TYW2, C1orf74, SEC22A, EIF2S1, ZNF547, TRUB1, ALKBH8, STAG1, HAUS6, RC3H2, ASB7, UTP15, TIGD4, AL022067.1, TMX2P1, ARK2N, CUL5, NEDD1,
XPO4, TCEA1, ZNF182, UBE2W, ATPSCKMT, CEP120, UCHL5, FBXO30, GTF3C3, TRMT10C, OSBPL8, RINT1, ZNF350, ASNSD1, RP2, NANP, NUP50, VPS45, VDAC3, ERCC8, ZFP1, ASTE1, APTX, C3orf38, ZFP69B,
AGGF1, POLE3, PEX3, MRPS9, PMS1, MFAP1, TFAM, UHMK1, BTBD10, OTUD6B, POLR2M, CREB1, ZSCAN21, DARS1, ZXDA, ASF1A, TTC27, SET, NIFK, CHCHD4, TRMT6, PCTP, LEO1, RTN4IP1, RAP1GDS1,
OXCT1, DDX59, TAF1A, IPO11, G3BP1, HMGN4, GTF2H1, ZNF34, NFYB, SIKE1, UTP6, THAP5, ZCCHC4, RAP2A, ZNF222, OAT, FSBP, CDC40, HOMER1, ZSCAN16, TAF2, ZNF41, PGBD1, SETD3, RIOK1,
SLX4IP, MTMR8, FAR1, FANCM, OMA1, ING3, SMIM13, USP1, TENT4B, ARMC1, MED6, MYNN, ALG10, ZNF181, RAB30, MTM1, NUP58, RABEP1, VRK1, TBCEL, CSNK1A1, RNF14, DCLRE1A, ZNF649, NCK1,
MARCHF7, SNX6, ZNF658B, GFM1, CARNMT1, ZNF654, C10orf88, ZZZ3, NIF3L1, ACAP2, TRPC1, RLIM, SMU1, RBM27, ZNF615, LARP4, POLR1B, CWC22, ADPRM, AIMP1, TMEM81, ANAPC4, SHQ1, DDX1, NUDT21,
MIOS, MSANTD4, TENT2, ZNF700, FBXO28, DRG1, FBXO38, TTC4, ZHX1-C8orf76, VPS4B, TSN, MARS2, ATG4A, NUP133, ZNF148, LYSMD3, WDR20, RBM48, WDR47, CCNT1, PI4K2B, ANKRD31, CCT8, HARS2, RBM12B

Transcription factor: ZNF17 (zinc finger protein 17)
